Organism: Homo sapiens
Source: TransmiR v3, ChIP-seq

Level 1: binding at a predicted promoter (5):
hsa-mir-6516, hsa-mir-3978, hsa-mir-12136, hsa-mir-652, hsa-mir-4773-2

Level 2: binding at a promoter supported by high-throughput data (1):
hsa-mir-6846

Transcription factor: ZNF215 (zinc finger protein 215)
